# thrombin-activated receptor activity

Organism: Xenopus laevis
Source: Gene Ontology annotations
Aspect: molecular function
Evidence codes: IEA electronic annotation

A G protein-coupled receptor activity that is activated by cleavage by thrombin, which exposes a tethered ligand corresponding to the new N-terminus, which binds to the receptor and activates it.

Genes annotated directly: enables, IEA (7):
f2r.L, f2r.S, f2rl1.L, f2rl1.S, f2rl2.L, f2rl2.S, f2rl3.L

Identifier: GO:0015057
Synonyms: thrombin receptor activity; thrombin receptor activity, G-protein coupled
Parent terms: is a proteinase-activated receptor activity
